GO term: ciliary neurotrophic factor receptor binding
Species: Xenopus tropicalis
Database: Gene Ontology annotations
Description: Binding to a ciliary neurotrophic factor receptor.
Identifier: GO:0005127
Parent terms: is a cytokine receptor binding
Aspect: molecular function
Evidence codes: IBA biological aspect of ancestor; IEA electronic annotation

Genes annotated directly (4):
- clcf1 (cardiotrophin like cytokine factor 1): enables, IEA
- lifr (LIF receptor subunit alpha): enables, IBA
- osmr (oncostatin M receptor): enables, IBA
- cntf (ciliary neurotrophic factor): enables, IEA
